sterol binding (GO:0032934)
Caenorhabditis elegans, WormEnrichr library Coexpression Predicted GO Molecular Function 2018

Set type: genes predicted for the term from their co-expression with genes already linked to it

Genes (164):
F38E1.3, R10D12.10, K11C4.1, best-6, Y52D5A.2, nkb-2, T19D12.5, R13H9.6, saeg-1, ant-1.3, C09D4.3, C27D8.1, F41G3.5, glna-3, cbs-2, avr-14, C10G11.8, abt-1, B0207.7, ttbk-8.2, ttbk-2.2, pck-3, ant-1.4, gei-17, spe-21,
scrm-7, F25F2.1, spe-6, C49C8.1, ztf-17, wht-8, wht-5, Y38H8A.4, Y69E1A.3, frk-1, ttbk-8.1, W06F12.3, wht-6, W03A5.1, fzo-1, clp-3, wht-4, best-12, ZK354.2, Y92H12A.2, K09B11.5, C28A5.6, W02B12.12, let-23, C14C10.1,
gmps-1, aap-1, K07A3.3, F33D11.7, rnh-1.1, cogc-3, F59A6.4, tag-180, R11E3.1, F46F11.1, glr-5, F59A3.8, F57B9.8, K06H7.8, bre-3, D2045.5, spe-41, spe-8, ZK507.1, F23C8.8, tag-344, twk-43, Y42A5A.1, C34B2.3, C27A7.5,
spe-10, tag-314, C27D6.11, nte-2, spe-4, fer-1, M7.7, H05L14.1, kvs-1, mib-1, ZC581.7, glct-6, Y69F12A.1, Y44A6D.5, D2024.1, T05A7.6, cpb-2, acdh-8, C18H7.4, ctns-1, clp-6, kin-5, ZK507.3, T11F8.4, F35C11.3,
F36H12.9, eif-2A, Y116A8C.24, snt-4, gop-1, dhhc-12, mctp-1, ddb-1, kin-21, dat-1, scpl-1, ttbk-2.1, spe-55, bli-4, catp-4, uggt-2, klp-17, kin-24, paf-1, C50F4.10, C06A8.6, tag-191, B0524.2, W03G9.5, T25B9.5,
shw-3, acl-13, T06C10.3, dhhc-2, B0218.5, anp-1, T09B4.7, golg-5, hasp-2, ZK666.8, twk-1, rde-1, C14A4.13, best-11, kin-26, C55B7.10, C25A8.5, T15B12.2, F26A1.3, T25B9.4, T21G5.1, T05F1.8, ZK354.6, C05C12.1, gskl-2,
F22B3.8, F25B5.3, W01B6.5, cyld-1, hecw-1, C56A3.8, got-2.1, abt-5, gpcp-2, spe-44, aak-1, ZC581.2, F26E4.5, Y43C5B.2
